Cell type: Epithelial cells, Brain
Species: Mus musculus
Database: singleCellBase
Subtypes: Biliary epithelial cells
Papers: Single-cell transcriptomics of 20 Mouse organs creates a Tabula Muris
Tissue: Brain

Markers, PMID 30283141 (4):
- Cldn5 (claudin 5)
- Ocln (occludin)
- Pecam1 (platelet/endothelial cell adhesion molecule 1)
- Slco1c1 (solute carrier organic anion transporter family, member 1c1)
